abolished protein autophosphorylation during cellular response to DNA damage
Schizosaccharomyces pombe, PomBase single-locus phenotype annotations

A cellular process phenotype observed in the vegetative growth phase of the life cycle in which the autophosphorylation of one or more specific proteins, or of specific protein sites, does not occur during a cellular response to DNA damage. Protein autophosphorylation is the phosphorylation by a protein of one or more of its own amino acid residues, or residues on an identical protein.

Identifier: FYPO:0003078
Synonyms: abolished protein autophosphorylation during cellular response to DNA damage during vegetative growth; protein autophosphorylation abolished during cellular response to DNA damage during vegetative growth
Parent terms: is a abolished protein autophosphorylation during vegetative growth

Genes whose perturbation gives this phenotype (1):
- cds1 (replication checkpoint kinase cds1): cds1-T328A (amino_acid_mutation, Not assayed or wild type, Western blot assay) PMID:19357077; cds1-T322A (amino_acid_mutation, Not assayed or wild type, Western blot assay) PMID:19357077; cds1-D312E (amino_acid_mutation, Not assayed or wild type, Enzyme assay data) PMID:19357077; 1 more
